Organism: Homo sapiens
Source: DIANA-TarBase v9 (part 1 of 2)

Targets supported by Chimeric fragments (28):
- PDE10A (phosphodiesterase 10A)
- HOXA9 (homeobox A9)
- ZCRB1 (zinc finger CCHC-type and RNA binding motif containing 1)
- MB21D2 (Mab-21 domain containing 2)
- MIS12 (MIS12 kinetochore complex component)
- TP53BP2 (tumor protein p53 binding protein 2)
- SLC39A9 (solute carrier family 39 member 9)
- GLYR1 (glyoxylate reductase 1 homolog)
- VHL (von Hippel-Lindau tumor suppressor)
- COMMD8 (COMM domain containing 8)
- CAV2 (caveolin 2)
- RPRD2 (regulation of nuclear pre-mRNA domain containing 2)
- TMEM268 (transmembrane protein 268)
- KPNA2 (karyopherin subunit alpha 2)
- BPNT2 (3'(2'), 5'-bisphosphate nucleotidase 2)
- GTPBP10 (GTP binding protein 10)
- GTF2F1 (general transcription factor IIF subunit 1)
- DNTTIP2 (deoxynucleotidyltransferase terminal interacting protein 2)
- RHOU (ras homolog family member U)
- SH3BGR (SH3 domain binding glutamate rich protein)
- BAMBI (BMP and activin membrane bound inhibitor)
- TXN (thioredoxin)
- ZNF703 (zinc finger protein 703)
- STK24 (serine/threonine kinase 24)
- TCF7L2 (transcription factor 7 like 2)
- SERTAD4 (SERTA domain containing 4)
- ETS2 (ETS proto-oncogene 2, transcription factor)
- FAM171B (family with sequence similarity 171 member B)

Targets supported by Chimeric fragments, HITS-CLIP (12):
- SOX4 (SRY-box transcription factor 4)
- ZNF182 (zinc finger protein 182)
- TENT2 (terminal nucleotidyltransferase 2)
- ASH1L (ASH1 like histone lysine methyltransferase)
- MET (MET proto-oncogene, receptor tyrosine kinase)
- CDC42BPB (CDC42 binding protein kinase beta)
- MATR3 (matrin 3)
- PTBP1 (polypyrimidine tract binding protein 1)
- GATAD2A (GATA zinc finger domain containing 2A)
- CNOT8 (CCR4-NOT transcription complex subunit 8)
- TFAM (transcription factor A, mitochondrial)
- ZBTB18 (zinc finger and BTB domain containing 18)

Targets supported by Chimeric fragments, HITS-CLIP, PAR-CLIP (24):
- ACSL4 (acyl-CoA synthetase long chain family member 4)
- ADD3 (adducin 3)
- ATXN1 (ataxin 1)
- BCL2L11 (BCL2 like 11)
- GCLM (glutamate-cysteine ligase modifier subunit)
- GRPEL2 (GrpE like 2, mitochondrial)
- IPO7 (importin 7)
- KLHL15 (kelch like family member 15)
- LDLRAD4 (low density lipoprotein receptor class A domain containing 4)
- LNPK (lunapark, ER junction formation factor)
- NAA15 (N-alpha-acetyltransferase 15, NatA auxiliary subunit)
- NIN (ninein)
- PALS1 (protein associated with LIN7 1, MAGUK p55 family member)
- PHF5A (PHD finger protein 5A)
- PIGW (phosphatidylinositol glycan anchor biosynthesis class W)
- PUM2 (pumilio RNA binding family member 2)
- RANBP6 (RAN binding protein 6)
- RBM3 (RNA binding motif protein 3)
- STK4 (serine/threonine kinase 4)
- TCERG1 (transcription elongation regulator 1)
- TFDP1 (transcription factor Dp-1)
- YTHDF3 (YTH N6-methyladenosine RNA binding protein F3)
- ZBTB41 (zinc finger and BTB domain containing 41)
- ZNF281 (zinc finger protein 281)

Targets supported by Chimeric fragments, HITS-CLIP, PAR-CLIP, qCLASH (1):
CCND1

Targets supported by Chimeric fragments, PAR-CLIP (14):
BUB3 CCNT1 DCK FHL1 HSBP1 MCL1 MRPL42 NIP7 PGRMC1 PGS1 PITX2 TMEM123 TNRC6A TUBA1C

Targets supported by HITS-CLIP (1658):
PRICKLE1, SCN2A, MAN2A2, CENPE, GALNT1, UQCRQ, SEH1L, MACF1, KCNRG, EIF2AK3, SRP68, ANO10, VPS54, PCDH17, YPEL3, DNAL1, CTNNB1, TICAM2, IFT80, ZNF189, TM4SF1, ARPC1B, SEC24A, IFT70A, CCDC90B,
SELENOT, ARNT, ZC3H7A, PHKB, PSIP1, PLS3, PLN, HLCS, MTHFD1, DOP1A, GRIA3, ZFY, TIGD6, GPX8, NCBP1, DAAM1, SRCAP, MIGA1, BIVM, ATL3, NPTX2, CACNB4, FIG4, NEK11, MAPK9,
STXBP5L, DENR, PAPSS1, DNAJC12, SLC41A1, RPS6KA6, IFT57, TPMT, ARHGAP12, RAB18, IFT54, TET3, ZBTB5, CFAP20, ATP6V0C, TNIK, SYT16, H3C2, SLC12A6, E2F7, SSBP1, RPS6KA3, UBR3, CAV1, LUZP1,
NTN4, NOL3, RGPD4, LRCH1, ARHGEF10L, WASL, SHB, HSPA4L, IFT70B, KCNQ3, LMLN, SCN5A, POLR1B, DLD, SLC19A2, DCLRE1A, VIRMA, OGFRL1, LMBRD2, TTLL5, ZDHHC2, ABCF2, TBC1D1, NDRG4, PEX5L,
PARVA, GABRG2, FUT4, KLF4, GRIN2B, MTX2, NEXMIF, TFG, MYOF, CEP20, C6orf120, SCAI, RAB6B, B3GALT2, NAPG, MYO9A, SPRY1, TMOD2, ACER2, MRPS5, ARHGAP32, BTAF1, RNF138, ZFP14, FZD3,
RGS18, COL12A1, IRS1, MAP9, IL6, SLCO1A2, NCAM1, PPP3CA, PPAT, TMEM248, HECW1, SS18L1, SORBS1, CEBPA, FOXK2, SUMO2, FKBP1A, COL8A1, PITPNM3, ZDHHC9, KIAA0319L, PRMT3, EIF4E, GRK3, ARHGAP20,
OSMR, SLMAP, ODC1, HBEGF, OLA1, SLF2, SLX4IP, ENSG00000289685, CREB1, CARNMT1, HS3ST3B1, KBTBD11, PNMA1, ROCK2, TMEM50B, MID1IP1, DPM1, USP38, MSL1, FSTL5, RBP7, TRIB1, PABIR2, RBM6, KRIT1,
STRIP2, EGLN1, RICTOR, THNSL1, PPP6R3, BEX2, OCLN, PDXDC1, KIF1B, PBX3, SOX11, OSBPL11, CFAP221, MYO10, SYNPO2, PALLD, SLC25A4, TMED2, INTS13, BAZ1A, CXCL12, MIA3, STIM2, SENP7, CACNA2D1,
TMEM178B, ERBB4, TUT4, GABRG1, PPP6C, GNAI3, SLC30A6, FUT9, DOCK9, FOXN3, WNT3, EFR3A, RBM5, ZNF704, CRNKL1, TMX1, RAB9A, PRXL2A, ZFC3H1, CNEP1R1, CD109, PPP2R5E, PDPK1, IDH2, ALG2,
NOG, ATRAID, PAM, SLITRK4, AHDC1, SAMD8, SYNE2, RMP64, CITED2, ENSG00000287856, WASHC5, ASB6, TFAP2A, MN1, MPRIP, ARL2BP, HS3ST5, INPP4B, TARS3, SLC25A25, KCMF1, NEK9, DIXDC1, KALRN, GOLPH3L,
TMTC3, SOD1, HERC3, ETS1, PDLIM5, E2F4, SLC25A14, PRKCA, DYNC2LI1, TOB1, BRINP3, RCAN1, ZMYND19, PRR11, ROBO2, RAPGEF4, NDUFS1, PRKAR2B, PTBP2, FDFT1, KLF12, ST6GAL2, GABRA2, LPAR1, SLC9A6,
RALGDS, COXFA4, SPATA6L, CDH11, DBR1, EPC1, FHOD3, MAP3K4, TSR1, ENSG00000285283, ZNRF1, PCDHAC2, MYT1L, HACE1, VIP, PCDHB13, MCOLN3, GOLGA4, NRF1, RSPH3, COPS4, KCTD16, HS2ST1, NVL, MAOB,
CERK, DHX16, GZF1, SLC4A7, SEPTIN10, ANAPC16, CREBL2, PI4K2A, PRMT9, ACSL3, CPD, DNAJA2, VASH2, STAT1, IDS, RAD51, MGAT4A, SENP2, REEP3, COL4A1, UQCRFS1, SH3BP2, ASH2L, ENSG00000267022, DGKB,
GALNT4, PROX1, AFG3L2, CTNND1, KIF13A, CMKLR2, PSMF1, KCNT2, LONRF1, MEX3D, HIPK3, CYP26B1, ITPR2, MYCBP, TMC7, ELAVL2, STXBP3, CMAS, CLK3, MBNL3, SLITRK1, SPIRE1, B4GAT1, ENSG00000258653, XPO5,
EPS8, ITSN1, RAP2A, PCNP, RRAGB, CWF19L1, KANSL2, CLSTN2, INHBB, MANEA, ZUP1, CDKN1C, TBR1, ENSG00000259522, EEF1E1, AKT1, UVRAG, USP12, DST, BHLHE22, SOS2, NLGN4X, ANKRD46, FAM24B-CUZD1, CEMIP,
HERPUD2, ATP10D, TBC1D8B, TPD52L2, STK38, MTF1, PLXNC1, RNF24, C15orf61, VTA1, PLPP1, PPP1CB, TRPM7, ENSG00000255330, AMOTL1, CARD8, KCTD15, UBA3, PPP2R2B, CPT1A, NECAB1, ASB7, ABCC4, SAR1B, GXYLT1,
MEGF10, MCC, RAD51C, SETD5, TBC1D4, KLHDC1, PUM1, SLC35B3, DSN1, PDGFC, INSM1, TJP1, BACH2, TYW1, PSPH, NOVA1, PNPT1, DYRK1B, TAS2R19, XPR1, USP33, HNRNPD, XIRP2, ECE1, GABRB2,
GRAMD1A, RANBP1, PARP9, ATRNL1, UBL3, STK40, ARCN1, CMTM4, EIF4A2, PPP3CB, SGK1, FYRD1, CACNG3, PHTF2, KLHL3, H2AC6, MSH6, HTR2A, ADORA2B, RGS17, ZNF460, NUP205, STMN2, XIAP, HNRNPH3,
UQCRB, WDR17, PDE8B, NUS1, MLH3, SLC7A11, NRAS, ERCC6L2, L1CAM, NPR1, SP3, PLEKHH2, MITF, RNF180, NKAPD1, LRP1, GRM5, RAB11FIP3, EYA1, TBC1D31, ADCY9, ALB, TLCD4, MIER1, PPP2R5C,
DERA, UBR4, PAPSS2, KAT2B, ABHD13, TFPI, NME5, PMS1, FAM13C, HSD17B12, ERBIN, CHL1, BACE1, FBXW7, FAT3, SIPA1L3, IMPACT, CTPS1, CAPN7, RFC1, ATRN, ANO3, ZNF638, PPM1D, SPART,
FAM168B, FDX1, ANTXR1, CHD6, AKAP10, R3HDM1, PITPNB, ENPP2, ANKRD29, MAPK8, PHLPP1, MED10, GPAT4, AGL, MTREX, COLEC12, TARS1, TBC1D19, SPECC1L-ADORA2A, CCSAP, FGD4, USP15, CCSER2, RAB9B, RAB5B,
SOAT1, ADGRL4, WDR47, MAN1A1, ENSG00000203546, SNX6, PCDHB14, LRRC57, ZSCAN29, SLC26A4, NOTCH2, STK39, CUL1, WWC1, C12orf56, UCK2, SYT1, SLC16A14, C11orf87, EPB41L1, RNF130, KLF10, COG3, MAPK6, ATP6V1E1,
P4HA1, NEMF, ARPP21, DDAH1, ASF1A, ENPP4, ATF1, SCN1A, BLTP3B, SMC2, KLF7, MAN1A2, SEC63, BCAT1, FAXC, CISD2, CALN1, ZNF431, GPATCH1, MMADHC, TBC1D23, NOL11, EHF, EOMES, ABI2,
MCM8, MAPK1, NUP35, TNKS2, BMAL1, MTMR3, CORO1C, ERC1, TMEM50A, GDPD1, TBC1D9, MZT1, NBEAL1, CLPX, CHD1, CNTN4, DLG1, RBFOX1, PEX3, PPFIA1, KCTD21, RTF2, PCDHA11, DUSP7, ETV1,
USP25, TBCEL, SLBP, XPNPEP1, TMEM196, PCDHA1, SMOC1, MLLT3, PTPRO, ITCH, VSTM2A, TAFA2, METTL4, TP63, GUCY1A1, ENSG00000283321, SMKR1, CAND1, SPG21, DIS3, PCDHA3, SEC14L2, MACO1, CLCN5, FMN1,
PTP4A1, ARHGAP11A, MOV10, ID4, ABCD3, JADE1, DET1, CENPI, EPAS1, ZNF318, ENSG00000260272, AASS, ZDHHC13, TASP1, TF, ANTXR2, BAG4, TTC28, DDX47, HERC2, HIF1A, EPRS1, NTM, DYM, PRR12,
UBR5, DNMT3A, NPFFR2, HES1, EDRF1, OTOGL, THSD7A, LOXL2, FOXP1, COMMD10, RMI1, UBE2J2, ARHGEF12, NF1, ABRACL, ENSG00000276087, LMO2, CHRM2, RPP14, TDP2, MSL2, TEAD1, STRBP, PCDHA6, LRCH2,
CPAP, PRNP, DHX40, RIC1, MEMO1, ST8SIA6, BZW2, PPP1R3E, NTPCR, HSPA14, CPOX, PTPRZ1, REV1, TMEM170B, ATP1A1, ADGRL2, BPTF, CYRIB, TTN, ID1, HACD3, HMGXB3, MTRES1, RPS18, FAM135B,
ARHGEF7, GABRA4, KCNJ2, U2SURP, DDX52, RAVER2, AP4E1, BOD1L1, PLEKHA3, SLK, HCCS, DHX32, CPSF6, IARS1, KCNV1, VPS13A, ENOSF1, PIK3R3, RAB5A, DDX46, HOXA11, ITGB5, MINDY3, CMIP, MEGF9,
CCNY, SAP130, PTPN3, HIVEP1, KCTD12, DENND5B, EIF2AK1, ADAM22, EPHA6, NCOA1, TNS1, ZMAT2, GGPS1, ZNF284, NEDD4, POGZ, YTHDC2, AP3B1, GNPDA2, NBR1, PPM1E, PLCE1, ATP11A, ATG4C, RCN2,
TEX10, KLHL12, CHD7, CYLD, RNF214, WDFY3, NPTN, SLC25A13, DBT, LARP1, KTN1, ST8SIA3, ACVR1C, EPM2AIP1, BRD7, MICU3, SNAP23, HSPA4, TMEM64, LUC7L3, ELK3, CDC6, PPP1R2, EXOC2, QARS1,
TM9SF1, SEMA6D, MMP16, ANKRA2, ENSG00000173867, PTPRD, ZNF407, FGF13, ANGEL2, PDE3A, VPS4B, TBCA, BSN, SMN2, USP45, ZBED4, SETDB2, KLHL11, PPP4R4, IGFBP2, PPP1R21, CREG1, MARCHF1, GOT2, SEZ6L,
IGFBP7, HCFC2, CAMSAP1, SMURF2, ENSG00000290318, SLU7, TTLL7, GPD2, MAPK1IP1L, ERBB3, ZNF362, SLF1, ANO6, MED28, ELP3, SLC5A3, VCP, AKAP6, SCN8A, SFXN1, PTPRE, NOAZFP, TMEM179B, PIGM, CUL5,
METTL14, NDUFA5, ING1, TOR1A, KIF21A, KLHL36, ZNF711, SIMC1, KPNA4, UAP1, ZEB2, PCDHA2, LRRC28, NOL8, JARID2, TRERF1, HSPH1, VPS13B, HTD2, PTGR2, ZNF207, RAB33B, SPECC1L, USP16, UTRN,
SLCO1C1, TMF1, MOSPD1, LRP8, GALC, AFF3, SRP54, ENSG00000288698, LRIG2, PET117, EFNA5, MTMR1, CHMP5, GOLT1B, FBXL4, SEC23IP, PCGF3, OPA1, GREB1L, LYPD6, CSTF2T, PREP, FOXO1, SETX, NCK1,
ACTR6, PPP2R3A, SUPT6H, GABPA, NOC2L, TRMT1L, NFKB1, MARCHF5, ATP1B3, NACA2, LYST, PLA2G4A, EFL1, IDI1, POLK, SUSD1, STARD3NL, PCM1, ATG5, TOR1AIP1, SMAD7, NEDD4L, GREM1, CSE1L, VLDLR,
JAG1, ZSCAN25, ABR, FRK, PTPRN2, HNRNPA0, PTPN21, PDS5B, DPY19L1, FBXW11, DLX2, PLPPR4, RNF14, ENSG00000261915, YTHDF1, ME2, PTPN1, ST6GALNAC5, GAB1, PNRC1, DNAJC6, TRAPPC2B, FERRY3, HDIP1, EXT2,
ENSG00000255872, EIF4E3, PTPN14, TM9SF3, ICA1, PDE1C, TAF4, STRAP, DPYSL2, VKORC1L1, CMSS1, FGB, HSF2, BMPR2, RASAL2, PRDM8, STAM2, PHF12, DTWD2, TUG1, CUZD1, CRAMP1, SON, SACM1L, HDAC8,
MPHOSPH9, EXOSC10, CNIH1, WIPF3, ENTPD5, IPMK, RAB3A, NBAS, CNN3, DLGAP1, RAP1GDS1, ROBO1, RPSA, PCDHA12, AGGF1, LIFR, CDH10, RSRC2, RUSC2, PTPRM, TAF1B, TMEM39A, RABIF, RGPD5, GAN,
PDS5A, SPDL1, USO1, CAT, ARIH2, CABIN1, PTK2, ANKRD28, CYB5A, MED14, RAMAC, ARL8A, PTS, ZYG11B, ZC3H15, TMEM237, MARF1, TBC1D20, ST13, HMGCLL1, ENSG00000258465, RETREG1, TIFA, GPATCH11, DERL2,
PCDHA7, ENSG00000285547, ADCY2, MLLT11, TRAPPC11, SYPL1, G3BP2, CLMP, ZMYM5, TMTC1, JAM2, ALG9, TSPAN2, BIRC2, ENSG00000285897, ATXN7, TMEM131, METRNL, IPO9, FOS, REPS2, HDLBP, PCDHA4, ENSG00000283761, PSME1,
ATE1, ANXA5, MCM9, GBP3, AKAP5, CLIP2, UBR2, NT5C2, GLIPR1, DNAAF9, LTBP1, TPPP, REEP1, RBFOX2, KL, CDH6, PPARGC1B, OSBP, DEDD, TRIM44, ZC3H14, ABCA1, VWC2, C6orf89, GNAQ,
MAS1, CECR2, KIF1A, DTNA, SGIP1, ZNF226, TGFB2, RHPN2, HECW2, SNX13, NBDY, OTUD7B, ABHD3, RCHY1, JAK2, FADS2, TMTC2, RAI1, LRRFIP1, NRXN3, SEPTIN7, TTC17, PHF20L1, TRHDE, CTDSPL2,
CTTNBP2NL, SGTB, PCNX1, TTC21B, SHC1, CCDC50, OSTF1, COBLL1, MBNL2, YEATS2, EIF3J, APOOL, ACOT2, SORL1, PDPN, TAX1BP1, LARP4B, NUF2, SGMS1, UBA6, NCKAP5, TOP2A, MED12, SMNDC1, SNX3,
PTCD3, FRY, SCN3A, YLPM1, ZNF283, DGKE, TBK1, YWHAB, INTS10, MACROH2A1, LMO3, EIF2S2, ATAD2B, ARMCX1, VEGFC, MYO1B, OGA, CDYL2, HNRNPK, FOXJ3, CHRM3, RHBDD1, FRAS1, NUCB2, PLXNA2,
KIFAP3, STK26, PAK5, HECTD4, SNX14, PPIP5K2, ATG10, ABCC5, MAP4K5, CYP4F22, AP2B1, TBC1D12, RORB, BEND3, NSUN3, RBBP4, RALGAPA1, EPHA3, NUAK1, OGDH, LRRC8B, KCNJ3, FYB1, ZNF641, ARAP2,
EVI5, DOK6, NUP85, GPR37, COX7B, TNRC6C, ARHGAP28, ONECUT2, HDX, PRR14L, CNOT3, SLC25A5, TRIQK, NANOS1, ENSG00000284946, CA12, GORASP2, NDUFB3, ABAT, ZFP36L2, NIFK, PCDHA5, RNF44, ORC5, CEP120,
EEF1E1-BLOC1S5, IK, FBXO3, C3orf70, LRRC7, PCCA, NRCAM, PCDHA10, SLC35A5, INPP5F, LRRK2, RAP2B, HFE, NTRK3, TTC27, SGMS2, PPP2R1A, KDM3B, LRBA, NFIX, PHF3, GOPC, VPS36, NYAP2, MON1A,
MPP3, GSPT1, MAST4, DDX20, SHANK2, CDYL, EDEM3, ENSG00000289027, UBN1, TXNIP, GPR161, MYOM1, ELOVL4, MAMLD1, H3C11, TRAM2, LSM11, FBXO48, COBL, HS6ST3, CYP1B1, ACSL6, RBM25, PM20D2, SCN2B,
NUMBL, MARCHF7, CNR1, TMEM63A, B3GALNT1, FMNL2, PTCHD4, DUS4L-BCAP29, BICC1, ARHGAP21, EIF4ENIF1, RNF13, VMA21, SSX2IP, PGM2L1, AKAP12, ENSG00000269242, STT3A, FUBP1, ASAP2, TOP1, RGS4, RCN1, SLC12A5, DSEL,
CAMKV, UNC80, S1PR2, EPHA4, FLVCR1, RIMBP2, AMER2, TMEM230, CCSER1, MYCBP2, SLC2A13, TRIM37, DGKG, BROX, MSANTD7, CX3CL1, HEATR5A, SLC71A2, CLIC4, NAMPT, RAB2A, ARHGAP24, KBTBD3, ARHGAP23, PPA2,
TRIM33, MBD5, BRD1, OTUD6B, CRACD, CAMTA1, TIPRL, UNC13C, CADM2, CWC27, PHYH, ZWINT, CASK, MAP7D2, TMEM33, ZCCHC10, ATP6V1C1, RALGPS1, HMGCS1, FRRS1L, APBA1, KCNA3, HSPG2, ACTR8, DYNC1I2,
VAMP4, KANK1, MAPRE1, MSH2, LAP3, RBM17, SYBU, MOBP, ZNF599, ATP2B4, SERINC1, LEMD3, NKRF, SNX12, PWWP3B, TBCE, SLFN5, TC2N, BARD1, UST, IVNS1ABP, GUCY1A2, HLTF, NR2C2, VPS41,
C19orf12, WEE1, CDK5RAP2, LRRTM2, LRPPRC, SOX5, PPP1R14C, CDV3, CD47, P3H1, CCL2, SLC9A7, TMEM87B, ISOC1, LMBRD1, ZBTB26, PTPRG, PDGFRA, OSBPL6, EIF5A2, GFOD1, SCYL2, PCLO, PATL1, LIN54,
MARCKS, BICD1, CENPC, SAMTOR, TFAP4, VCAN, ZBTB43, KCNA4, CARM1, MSANTD3-TMEFF1, PTGR3, SKA3, CCDC6, GPR22, DDHD2, APAF1, SCFD2, ESYT2, TAF1L, LEO1, NCOA6, UACA, GOLM2, TKT, BCL11B,
AQP1, SLC44A2, HIGD1A, RIN3, CEP15, CEP295, ITGB2, DCBLD2, CSRNP3, LRP12, RASA1, POC1B-GALNT4, NR2F1, LONRF2, UBP1, SMU1, NR2C1, SRGAP2, EXOSC6, HCFC1, COX20, WNT5A, SIK3, TRMT10C, FCHO2,
SKIL, SCAMP1, PRRC1, SLC24A2, B3GALT1, IL1RAPL1, SEZ6, COL6A3, TMEFF1, TADA2B, PCDHA8, AGTPBP1, SPIN1, UGT8, SLC1A3, ABRAXAS1, CEP57L1, GRIA4, TTK, PMAIP1, TIAM1, PARP2, DDX1, ABCG2, CEMIP2,
ARHGAP26, USP48, SLC25A46, FAM149A, ANK3, IL13RA1, PMP2, ICMT, ARL3, ATP2B3, TAB3, SLC6A17, PPP1R15B, MTSS1, HNRNPL, DAPK1, HIVEP2, PCDHAC1, ZNRF2, ERLIN1, ARFRP1, LRRC9, ADSS2, MYO5C, PI15,
DUSP8, ANO4, GABRA1, FOSB, GAD1, KIF3A, SLC25A36, VAV3, SERPINH1, SMAD9, SESTD1, HERC1, PPP1R9A, NADK2, PI4K2B, LYSMD3, CCDC186, ELMOD1, ABCF2-H2BK1, UTP15, TMEM168, PAIP1, AQR, POLA1, SLC25A40,
ABCA5, ADCYAP1, UNC13A, ZFAND4, GID8, AFDN, DIP2C, MOB3B, MPDZ, KDSR, MDN1, NCOA5, CDC50A, KAT6A, SPAG9, SMARCA1, CACYBP, TUFT1, MYBL1, BBX, ADM, ZW10, SREK1IP1, SNX4, PRP4K,
F3, CTR9, KIDINS220, EML4, SP4, FOCAD, PSMD12, SLC5A6, ZFP36, SCOC, CRYZL1, UNC79, DEPDC1, PRKAG2, AK4, HOXB9, PTGFRN, TASOR, ARMCX3, SLC16A10, AMMECR1L, BCLAF1, GNS, AASDH, FBRSL1,
ARHGEF28, GPR85, TTF1, GNB5, LAMA2, CACNB2, MON2, YBX3, APOLD1, GTF2I, KHDC4, DCUN1D5, FBXW2, HDHD2, TADA2A, ERVK3-1, TET2, MTDH, PAQR3, PIP4K2A, EPS15, LGALSL, JAZF1, SRSF12, TLE4,
RIMS2, VPS26A, SMCHD1, BUD23, DPP10, PPM1H, KIAA0408, DNAJC18, MAP1LC3B, SLC1A4, CELF2, ELOA, ATPAF1, ECT2, TMED5, BRAF, PDCD6IP, MAP4K3, HTATSF1, WNT3A, SMIM14, ZNF200, RRN3, HEATR1, MTFMT

microRNA: hsa-miR-374b-5p
